Structure: midline of ventral nerve cord
Species: Drosophila melanogaster
Database: Alliance of Genome Resources curated wild-type expression
Description: Region that runs along the medial anterior-posterior axis (midline) of the ventral nervous system (at any stage of development). It houses the nuclei of cells that are not part of a bilateral pair.
Identifier: FBbt:00049578
Synonyms: midline of ventral nervous system
Parent terms: is a multi-cell-component structure; part of ventral nerve cord
Child terms with annotated genes: midline neuroblast of ventral nervous system (38); embryonic midline of ventral nerve cord (47); embryonic/larval midline of ventral nerve cord (2)

Genes expressed here (1):
- pyr (pyramus): (embryonic stage 10, RNA in situ) PMID:32619487; (embryonic stage 10, immunohistochemistry) PMID:32619487

Further genes annotated to more specific terms (49):
ab ac Ank2 ase cas cdi CenB1A CG45075 CG7379 elav en esg gsb-n Gsc hbs Hem HGTX Kr Kr-h1 l(1)sc lov Men nerfin-1 NetA nub
numb pdm2 Pen PIG-T pros Ret rst sc sca shep sim sli Sox21b SoxN spdo spir Stam Syt4 timeout Tk Tl vnd wor zfh1
